Organism: Mus musculus
Source: Alliance of Genome Resources disease annotations
Evidence codes: IEA electronic annotation

Associated genes (1):
- Des (desmin): implicated via orthology, IEA based on DES (Hsa)

Disease: neurogenic scapuloperoneal syndrome Kaeser type
A myopathy characterized by adult onset of foot dorsiflexor weakness, peroneal muscle weakness, scapuloperoneal weakness, and shoulder girdle muscle atrophy that has material basis in heterozygous mutation in DES on chromosome 2q35.
Identifier: DOID:0111551
Synonyms: Kaeser syndrome; scapuloperoneal syndrome, neurogenic type, of Kaeser; scapuloperoneal syndrome type Kaeser; SCPNK; Stark-Kaeser syndrome
Parent terms: is a autosomal dominant disease; is a spinal muscular atrophy; is a myopathy; is a Nervous System Heredodegenerative Disorders
